Gene list: Bone marrow_CT2_mid erythroid
Species: Homo sapiens
Database: Harmonizome dataset HuBMAP ASCT+B Annotations
Link: http://purl.obolibrary.org/obo/CL_0000764
Set type: cell type
Association: gene-cell type associations from curated genetic association studies
Measurement: association by various assays and literature curation

Genes (10):
CD36 GYPA KIT KLF1 PTPRC RHAG RHCE SPTA1 TFRC TSPO2
